GO Biological Process Annotations
Organism: Homo sapiens
Source: Harmonizome
curated annotations of genes with biological processes

regulation of sa node cell action potential: ANK2, RYR2
  Any process that modulates the frequency, rate or extent of action potential creation, propagation or termination in an SA node cardiac myocyte. This typically occurs via modulation of the activity or expression of voltage-gated ion channels. (Gene Ontology, GO_0098907)
regulation of protein localization to early endosome: SORL1
  Any process that modulates the frequency, rate or extent of protein localization to early endosome. (Gene Ontology, GO_1902965)
positive regulation of fibroblast growth factor production: CCM2L, HEG1, PTGS2
  Any process that increases the rate, frequency or extent of the appearance of a fibroblast growth factor due to biosynthesis or secretion following a cellular stimulus, resulting in an increase in its intracellular or extracellular levels. (Gene Ontology, GO_0090271)
positive regulation of high-density lipoprotein particle clearance: GPLD1, LIPG
  Any process that increases the rate, frequency or extent of high-density lipoprotein particle clearance. High-density lipoprotein particle clearance is the process in which a high-density lipoprotein particle is removed from the blood via receptor-mediated endocytosis and its constituent parts degraded. (Gene Ontology, GO_0010983)
regulation of myeloid dendritic cell chemotaxis: CCL21
  Any process that modulates the frequency, rate or extent of myeloid dendritic cell chemotaxis. (Gene Ontology, GO_2000527)
positive regulation of interferon-gamma-mediated signaling pathway: HPX, MED1, NLRC5, TXK
  Any process that increases the rate, frequency or extent of the series of molecular events generated as a consequence of interferon-gamma binding to a cell surface receptor. (Gene Ontology, GO_0060335)
tram-dependent toll-like receptor signaling pathway: PRKCE
  Any series of molecular signals generated as a consequence of binding to a toll-like receptor where the TRAM adaptor mediates transduction of the signal. Toll-like receptors directly bind pattern motifs from a variety of microbial sources to initiate innate immune response. (Gene Ontology, GO_0035668)
negative regulation of t cell tolerance induction: CD86
  Any process that stops, prevents, or reduces the frequency, rate, or extent of T cell tolerance induction. (Gene Ontology, GO_0002665)
negative regulation by host of viral exo-alpha-sialidase activity: APCS, PTX3
  The process in which an organism effects a change in symbiont exo-alpha-sialidase activity, the catalysis of the hydrolysis of peptide bonds in a protein. (Gene Ontology, GO_0044869)
removal of rna primer involved in mitotic dna replication: LIG1
  Any DNA replication, removal of RNA primer that is involved in mitotic cell cycle DNA replication. (Gene Ontology, GO_1903469)
positive regulation of t cell activation via t cell receptor contact with antigen bound to mhc molecule on antigen presenting cell: HLA-DMB
  Any process that activates or increases the frequency, rate or extent of T cell activation via T cell receptor contact with antigen bound to MHC molecule on antigen presenting cell. (Gene Ontology, GO_2001190)
negative regulation of peptidyl-tyrosine autophosphorylation: CAV1
  Any process that stops, prevents or reduces the frequency, rate or extent of peptidyl-tyrosine autophosphorylation. (Gene Ontology, GO_1900085)
response to defense-related host reactive oxygen species production: TUSC2
  Any process that results in a change in state or activity of a cell or an organism (in terms of movement, secretion, enzyme production, gene expression, etc.) as a result of reactive oxygen species produced as part of the defense response of the host organism. The host is defined as the larger of the organisms involved in a symbiotic interaction. (Gene Ontology, GO_0052567)
secretory columnal luminar epithelial cell differentiation involved in prostate glandular acinus development: FOXA1, NOTCH1, RXRA, WDR77
  The process in which a relatively unspecialized epithelial cell acquires specialized features of a secretory columnal luminar epithelial cell of the prostate. (Gene Ontology, GO_0060528)
negative regulation of toll-like receptor 9 signaling pathway: RAB7B
  Any process that stops, prevents, or reduces the frequency, rate, or extent of toll-like receptor 9 signaling pathway. (Gene Ontology, GO_0034164)
positive regulation of mechanoreceptor differentiation: ATOH1
  Any process that activates or increases the frequency, rate or extent of mechanoreceptor differentiation. (Gene Ontology, GO_0045633)
positive regulation of lipid transport across blood brain barrier: APOE
  Any process that activates or increases the frequency, rate or extent of lipid transport across blood brain barrier. (Gene Ontology, GO_1903002)
nucleotide-binding oligomerization domain containing 1 signaling pathway: NFKBIA, RIPK2
  Any series of molecular signals generated as a consequence of binding to nucleotide-binding oligomerization domain containing 1 (NOD1). (Gene Ontology, GO_0070427)
positive regulation of antigen processing and presentation of peptide antigen: ABCB5, PYCARD, TAP2, TREM2
  Any process that activates or increases the frequency, rate, or extent of antigen processing and presentation of peptide antigen. (Gene Ontology, GO_0002585)
positive regulation of endoplasmic reticulum calcium ion concentration: ATP2A1, ATP2A2
  Any process that increases the concentration of calcium ions in the endoplasmic reticulum. (Gene Ontology, GO_0032470)
regulation of intrinsic apoptotic signaling pathway in response to hydrogen peroxide: PARK7, PINK1
  Any process that modulates the frequency, rate or extent of intrinsic apoptotic signaling pathway in response to hydrogen peroxide. (Gene Ontology, GO_1903750)
regulation of mast cell cytokine production: BCL10, BCL6, FCER1G, HMOX1
  Any process that modulates the frequency, rate, or extent of mast cell cytokine production. (Gene Ontology, GO_0032763)
negative regulation of mast cell cytokine production: BCL6, HMOX1
  Any process that stops, prevents, or reduces the frequency, rate, or extent of mast cell cytokine production. (Gene Ontology, GO_0032764)
regulation of cd8-positive, alpha-beta t cell extravasation: CCR2, FADD, RIPK3
  Any process that modulates the frequency, rate or extent of CD8-positive, alpha-beta T cell extravasation. (Gene Ontology, GO_2000449)
positive regulation of tyrosine phosphorylation of stat4 protein: IL12A, IL12B, IL23A, IL23R
  Any process that activates or increases the frequency, rate or extent of the introduction of a phosphate group to a tyrosine residue of a Stat4 protein. (Gene Ontology, GO_0042520)
insulin receptor internalization: LMBRD1
  A receptor-mediated endocytosis process that results in the movement of an insulin receptor from the plasma membrane to the inside of the cell. (Gene Ontology, GO_0038016)
embryonic heart tube anterior/posterior pattern specification: BMP2, FOXH1, GATA4
  The establishment, maintenance and elaboration of cell differentiation that results in the anterior/posterior subdivision of the embryonic heart tube. In Drosophila this results in subdivision of the dorsal vessel into to the posterior heart proper and the anterior aorta. (Gene Ontology, GO_0035054)
regulation of cd8-positive, alpha-beta cytotoxic t cell extravasation: FADD, RIPK3
  Any process that modulates the frequency, rate or extent of CD8-positive, alpha-beta cytotoxic T cell extravasation. (Gene Ontology, GO_2000452)
positive regulation of apoptotic process in other organism: BAD, BCL2L11
  Any process in which an organism activates, maintains or increases the frequency, rate or extent of programmed cell death by apoptosis in a second organism. (Gene Ontology, GO_0044533)
negative regulation of receptor biosynthetic process: ADIPOQ, ITGAV, ITGB3, NR1D1, PPARA, PPARG
  Any process that decreases the frequency or rate of receptor biosynthesis. Receptor biosynthesis is the collection of chemical reactions and pathways resulting in the formation of a receptor molecule, a macromolecule that undergoes combination with a hormone, neurotransmitter, drug or intracellular messenger to initiate a change in cell function. (Gene Ontology, GO_0010871)
